MECP2 and associated Rett syndrome
Homo sapiens, Harmonizome dataset WikiPathways Pathways 2024

Link: https://www.wikipathways.org/pathways/WP3584.html
Set type: pathway
Association: protein-pathway associations from curated pathways
Measurement: association by literature curation

Genes (73):
MEF2C, FUT8, TET1, TAF1, TET3, PTEN, FOXG1, PRPF38A, MYT1, NCOR1, GAMT, CNP, GRIA3, TET2, UBE3A, RBFOX1, PSIP1, AKT1, POU3F2, ARHGEF26, SST, HDAC1, FKBP5, CTCF, CDON,
DLX5, FUS, GABRR2, GRIA4, EZH2, GPRIN1, FGF5, GAD1, MECP2, MPP1, REST, CSRP1, DLX6, NREP, FGF3, SMC3, TAP1, TARDBP, CAMK2A, NF1, OPRK1, BDNF, POU4F1, SP1, HNRNPF,
MTOR, IGF2, CREB1, GRIA1, FGF2, MAG, FGF4, IGF1, YBX1, RPS6, HNRNPH1, GRIN1, DHX9, GRID1, MBP, E2F1, APOC2, SGK1, SP3, BCL6, SIN3A, CEBPD, IGF1R
